Transcription factor: AKNA (AT-hook transcription factor)
Species: Homo sapiens
Database: ChEA3 tissue library, osteoblast
Content: genes co-expressed with the factor in samples of this tissue

Co-expressed genes (300):
TRIB3, JDP2, MID1IP1, PACS2, PDGFRB, NIBAN1, TSNARE1, C1QTNF6, SYNE3, PLXNA1, MED13L, LRIG3, MKNK2, SLC8B1, PWWP2B, CLCN6, KIAA1614, LENG9, RFTN2, IFRD1, AKAP13, SH3RF3, RAB3IL1, GPC6, PCDHGA10,
MSC, RUNX1T1, PLEKHF1, MOCOS, SBF1, MRC2, MAF, EXOSC6, CDC42BPA, IDH1, WDR81, CTBP2, RHOBTB1, WDR13, PRKCE, OPLAH, PTPN13, ARHGAP26, SESN2, KATNAL2, LPAR6, SPART, CLCN4, PCF11, IQCN,
CDK13, RBM15B, DOCK11, SLC35F6, C2orf68, GATAD1, KCNH1, ARID1B, CDC14B, PKD1P1, DMGDH, FAM53B, SLFN5, SOX4, WDR19, POU6F1, SELENOP, SLC26A1, IFT140, KRABD2, TBC1D16, ZFYVE26, DNMT3A, UNC5B, RNH1,
ARHGEF10L, AFF2, TTC28, NEK8, FOXK1, C19orf12, ZNF737, VMAC, CYP4V2, CTBP1, SLC6A9, HMBOX1, EVC2, RHOBTB3, TPCN1, ZNF236, VGLL4, ARHGEF2, ACSF3, ASAP3, TIGD5, KIF26B, KIF27, IER5L, ZNF446,
KANSL1, ADM2, CSPG4P10, FLCN, SZT2, STIM1, MUM1, PKD1, CYTH3, DNHD1, BCAT1, KIRREL1, LAMA4, EPB41, FBXO10, LURAP1L, SEL1L3, TBC1D5, TRPM7, XPOT, TXLNA, IGF2R, SNX18, RGL1, CC2D1B,
VCAM1, KLF13, HTRA1, STAT2, SREBF1, AXIN1, SETBP1, DAB2IP, TECPR1, COL12A1, HMCN1, LYST, COL3A1, TTC39B, EFNB1, FAM110B, MAN1A1, ADCK2, C2orf42, CLIP4, ALPK1, CARMIL1, CLEC2D, ABCA7, IARS1,
USP40, TMTC1, GOLGA3, PIK3R2, ZKSCAN7, GPT, TOGARAM1, SLC34A3, SNX21, RSRP1, FBXL14, TRAPPC12, TPCN2, KIDINS220, ARMC5, TEP1, NBPF11, ZBTB10, ZNF608, CROCCP3, ARHGAP10, TSPAN32, WARS1, EPHA3, NNT,
EBF1, HERC2, CPZ, FZD5, TMEM92, EEF2K, KDSR, ZNF517, CTIF, LRRC37A16P, EPS15, GCC1, SULF2, RAB11FIP1P1, ARHGEF11, FYRD1, PKD1P6, APC2, ANKS3, PPP1R3F, CDYL, TULP4, CYBRD1, MCTP2, TF,
CXXC5, ZNF521, BEST1, IRF2BP2, FRRS1, SPON2, BBC3, AEBP1, RP11-439M15.1, CYP39A1, DIDO1, KANSL1L, SPG11, ZNF837, RETREG2, SLC38A6, LRRC37B, ADCY9, HPS4, NUTM2B, FASTK, NAGLU, NCR3LG1, GAS1, PI4KA,
NPC1, DDR2, BCL2, MEIS3P1, QRICH2, ATM, AP000347.2, MTRNR2L3, MAN2B1, LRP1, CCDC78, ST8SIA1, TBC1D2B, VPS13C, TMEM250, TCEA1, KCNT2, SPATA13, PIKFYVE, PIEZO2, TSC1, SLC22A15, FOXP2, JAK2, ACAP2,
GLT8D2, FAT4, FANCF, GLTPD2, ATP8B2, GPNMB, CYP2F2P, EFCAB13, BHMT, MXRA8, RP11-958N24.1, GSN, SCART1, IFT172, SEPSECS, LBH, CBX4, FMO5, ZNF836, SNRK, SNX19, PTPRG, WASHC2C, FAT3, MTSS2,
LRRC56, ZNF780B, PROS1, SMG1P7, EXOC4, CACFD1, LRCH3, ZBED1, PLXNB2, DNAH1, FZD1, PCDH18, DPYSL2, APOL6, ZNF781, DOCK1, SPECC1L, LRRC37A3, JUND, LINC00674, LAMB2, STXBP5, PTK7, GARNL3, HEMK2
